Organism: Homo sapiens
Source: Enrichr library BioPlex 2017
Set type: proteins that physically interact with the named protein or belong to its complex
Resource: http://bioplex.hms.harvard.edu/

Genes (23):
- AGTR1 (angiotensin II receptor type 1)
- ATP2B2 (ATPase plasma membrane Ca2+ transporting 2)
- C3AR1 (complement C3a receptor 1)
- CD1B (CD1b molecule)
- CD27 (CD27 molecule)
- CSGALNACT1 (chondroitin sulfate N-acetylgalactosaminyltransferase 1)
- CTDSP2 (CTD small phosphatase 2)
- CYP2B6 (cytochrome P450 family 2 subfamily B member 6)
- DGUOK (deoxyguanosine kinase)
- FPR2 (formyl peptide receptor 2)
- GALNT6 (polypeptide N-acetylgalactosaminyltransferase 6)
- HSD17B6 (hydroxysteroid 17-beta dehydrogenase 6)
- IPPK (inositol-pentakisphosphate 2-kinase)
- LGALS8 (galectin 8)
- LILRB4 (leukocyte immunoglobulin like receptor B4)
- P2RY8 (P2Y receptor family member 8)
- PNPLA4 (patatin like domain 4, phospholipase and triacylglycerol lipase)
- PRKAG1 (protein kinase AMP-activated non-catalytic subunit gamma 1)
- PTGFR (prostaglandin F receptor)
- RANBP6 (RAN binding protein 6)
- S1PR1 (sphingosine-1-phosphate receptor 1)
- TSPAN5 (tetraspanin 5)
- TXNDC15 (thioredoxin domain containing 15)

Set: ATP2B3
